plasma membrane copper ion transport (GO:0015679)
Mus musculus, miEAA, GO Annotations indirect mature

microRNAs (4):
- mmu-miR-541-5p
- mmu-miR-297a-5p
- mmu-miR-15a-5p
- mmu-miR-324-3p
